Organism: Sus scrofa
Source: Gene Ontology annotations
Aspect: molecular function
Evidence codes: IBA biological aspect of ancestor; IEA electronic annotation; ISS sequence or structural similarity

Genes annotated directly (5):
- ABHD2: enables, IEA
- LIPE: enables, IEA; ISS
- PNLIPRP2: enables, IEA
- LOC100623616 (arylacetamide deacetylase): enables, IBA; IEA
- PNLIP: enables, IEA

GO term: diacylglycerol lipase activity
Catalysis of the reaction: a diacylglycerol + H2O = a fatty acid + a monoacylglycerol + H+.
Identifier: GO:0120516
Parent terms: is a lipase activity
